# positive regulation of excitatory synapse assembly (GO:1904891)

Organism: Homo sapiens
Source: miEAA, GO Annotations indirect mature

microRNAs (33):
hsa-miR-6883-5p hsa-miR-6127 hsa-miR-8485 hsa-miR-329-3p hsa-miR-6834-5p hsa-miR-4668-5p hsa-miR-5584-5p hsa-miR-3941 hsa-miR-6875-5p hsa-miR-4668-3p hsa-miR-5093 hsa-miR-6129 hsa-miR-497-5p hsa-miR-6505-5p hsa-miR-362-3p hsa-miR-6797-5p hsa-miR-664a-3p hsa-miR-1249-5p hsa-miR-6133 hsa-miR-572 hsa-miR-3126-5p hsa-miR-6785-5p hsa-miR-4510 hsa-miR-195-5p hsa-miR-603
hsa-miR-6130 hsa-miR-206 hsa-miR-149-3p hsa-miR-144-3p hsa-miR-101-3p hsa-miR-613 hsa-miR-1-3p hsa-miR-4728-5p
